# Cholecystitis

Organism: Homo sapiens
Source: Enrichr library Rare Diseases GeneRIF ARCHS4 Predictions
Set type: genes associated with a disease
Resource: https://www.ncbi.nlm.nih.gov/gene/about-generif

Genes (200):
ABCC1, ACTN1, ACTN4, ADAM15, ADAM9, AKT1, AKT1S1, ANKRD52, ANO6, ANPEP, ANXA11, APH1A, APLP2, ARHGEF16, B4GALT5, BAG6, BCL3, BCL9L, BLTP2, CALR, CANT1, CAPN1, CAPN2, CAPNS1, CARM1,
CD151, CDC42BPB, CENPB, CERS2, CHMP4B, CHPF2, CLDN7, CLPTM1, CNOT12, COPG1, CORO1B, CTDSP1, CTNNA1, CTNND1, CYFIP1, DLST, DNM2, ECE1, EHD4, EIF3B, EIF4G1, ELF4, EPS8L2, ERF, ERGIC1,
ESRRA, F11R, FAM120A, FLII, FLNA, FLNB, FURIN, GAA, GAK, GALNT2, GANAB, GATAD2A, GIPC1, GNB2, GPR107, GRINA, GRN, HDGF, HDLBP, HEXB, HNRNPUL1, IGF2R, IL13RA1, INF2, INPPL1,
IRAK1, ISY1-RAB43, ITGB1, ITGB5, ITPR3, KHNYN, KIAA2013, KLF16, LAD1, LAMP1, LASP1, LMNA, LRP10, LRP5, LRRC59, LSR, MAPKAPK2, MGAT1, MGAT4B, MINK1, MLEC, MOGS, MVP, MYH9, MYO1C,
MYO1D, MYO1E, MYOF, NACC1, NAGLU, NDST1, NECTIN2, NFE2L1, NIBAN2, NOMO1, NOP9, NUCB1, OGFR, P4HB, PACSIN2, PARP4, PCK2, PCNX3, PDIA3, PDIA4, PGAP6, PHRF1, PI4K2B, PIEZO1, PKM,
PLCB3, PLXNB2, PNPLA6, POR, PRKCSH, PTBP1, PVR, PXN, RAB1B, RAB35, RAB5C, RAD23B, RER1, RHOC, RNPEP, RPN1, RPS6KA4, RRBP1, S100A11, SBNO2, SDC1, SDC4, SDF4, SEC61A1, SEPTIN9,
SERINC2, SHB, SHC1, SLC16A3, SLC27A4, SLC38A10, SLC39A14, SLC39A7, SLC4A2, SMARCD2, SMG5, SNX33, SPINT1, SQSTM1, SRXN1, ST14, STEAP3, STK24, SUPT6H, SURF4, SZRD1, TAOK2, TBC1D2, TBC1D2B, TFE3,
TGOLN2, TJP2, TKT, TLN1, TM9SF3, TM9SF4, TMBIM1, TMED9, TMEM127, TMEM214, TMEM63B, TNFRSF12A, TNFRSF1A, TNIP1, TPD52L2, TPM4, TRAF7, TRIM25, U2AF2, UBE2Z, UPF1, VASP, WDR1, ZDHHC5, ZDHHC7
